Organism: Rattus norvegicus
Source: miEAA, GO Annotations indirect mature

microRNAs (1):
rno-miR-17-5p

microRNA set: sensory perception of smell (GO:0007608)
